Organism: Homo sapiens
Source: miEAA, GO Annotations indirect mature

microRNAs (65):
hsa-miR-1306-5p, hsa-miR-92b-3p, hsa-miR-4685-3p, hsa-miR-5692c, hsa-miR-374b-5p, hsa-miR-134-5p, hsa-miR-369-3p, hsa-let-7e-5p, hsa-miR-1277-5p, hsa-miR-6820-3p, hsa-miR-938, hsa-miR-367-3p, hsa-miR-6808-3p, hsa-let-7a-5p, hsa-miR-374a-5p, hsa-miR-224-5p, hsa-miR-363-3p, hsa-miR-375-3p, hsa-miR-568, hsa-miR-5692b, hsa-miR-6753-3p, hsa-miR-567, hsa-miR-581, hsa-miR-137-3p, hsa-miR-32-5p,
hsa-miR-6758-5p, hsa-miR-623, hsa-miR-9-5p, hsa-miR-532-3p, hsa-miR-1228-3p, hsa-miR-297, hsa-miR-4780, hsa-miR-4263, hsa-miR-3924, hsa-miR-30b-5p, hsa-miR-30c-5p, hsa-miR-943, hsa-miR-588, hsa-miR-758-3p, hsa-miR-93-5p, hsa-miR-6832-3p, hsa-miR-7107-3p, hsa-miR-30e-5p, hsa-miR-6856-5p, hsa-miR-30a-5p, hsa-miR-223-5p, hsa-miR-4701-5p, hsa-miR-1260a, hsa-miR-6780b-3p, hsa-miR-125b-2-3p,
hsa-miR-874-3p, hsa-miR-92a-3p, hsa-miR-3164, hsa-miR-6886-3p, hsa-miR-216b-3p, hsa-miR-221-3p, hsa-miR-3692-3p, hsa-miR-1224-3p, hsa-miR-1260b, hsa-miR-30d-5p, hsa-miR-4287, hsa-miR-3118, hsa-miR-5580-3p, hsa-miR-3157-3p, hsa-miR-25-3p

microRNA set: development of primary female sexual characteristics (GO:0046545)
